nucleolus
Dictyostelium discoideum, Gene Ontology annotations

A small, dense body one or more of which are present in the nucleus of eukaryotic cells. It is rich in RNA and protein, is not bounded by a limiting membrane, and is not seen during mitosis. Its prime function is the transcription of the nucleolar DNA into 45S ribosomal-precursor RNA, the processing of this RNA into 5.8S, 18S, and 28S components of ribosomal RNA, and the association of these components with 5S RNA and proteins synthesized outside the nucleolus. This association results in the formation of ribonucleoprotein precursors; these pass into the cytoplasm and mature into the 40S and 60S subunits of the ribosome.

Identifier: GO:0005730
Parent terms: is a intracellular membraneless organelle; part of nuclear lumen
Child terms with annotated genes: RNA polymerase I transcription regulator complex (1); nucleolar ribonuclease P complex (8); RNA polymerase I complex (13); nucleolar chromatin (2); box H/ACA snoRNP complex (4); small-subunit processome (45); Pwp2p-containing subcomplex of 90S preribosome (5); UTP-C complex (2); Mpp10 complex (3); eNoSc complex (1); PeBoW complex (2)
Aspect: cellular component
Evidence codes: IBA biological aspect of ancestor; IDA direct assay; IEA electronic annotation; ISS sequence or structural similarity

Genes annotated directly (16):
- aurK (Aurora family protein kinase): located in, IDA (part of mitotic prophase; part of centrosome separation) PMID:39329697
- bxdc5 (brix domain-containing protein): is active in, IBA | located in, ISS
- cbpD1 (calcium-binding protein): located in, IDA PMID:23587254
- DDB_G0280249 (hypothetical protein): located in, IDA PMID:26298292
- dhx37 (DEAD/DEAH box helicase): is active in, IBA | located in, ISS
- eIF6 (eukaryotic translation initiation factor 6): located in, IEA | part of, IDA PMID:16814427
- exosc10 (3'-5' exonuclease): is active in, IBA | located in, ISS
- fhkA (FHA domain-containing protein): located in, IDA PMID:23587254
- hspC (heat shock protein): colocalizes with, IDA PMID:9639652
- lsm6 (LSM domain-containing protein): is active in, IBA | part of, ISS
- nola4 (DKCLD domain-containing protein): located in, IDA PMID:31717312; ISS; IEA
- numA (calmodulin-binding protein): located in, IDA PMID:21327858
- nvl (AAA ATPase domain-containing protein): colocalizes with, ISS | located in, ISS; IEA
- snf12-1 (CHC group protein): located in, IDA (existence overlaps cellular response to actinomycin D) PMID:22623154
- snf12-2 (CHC group protein): located in, IDA (existence overlaps cellular response to actinomycin D) PMID:22623154
- trap1 (heat shock protein Hsp90 family protein): located in, IDA PMID:15652353; IEA

Genes annotated directly: is active in, IBA (40):
DDB_G0285955, DDB_G0293562, DDB_G0278987, DDB_G0272460, DDB_G0295737, imp4, jcdG, DDB_G0286641, DDB_G0274505, DDB_G0267872, DDB_G0289141, rlp24, adprt4, DDB_G0271728, DDB_G0292468, DDB_G0275469, DDB_G0292240, DDB_G0272953, adprt3, DDB_G0277055, tifA, DDB_G0271396, DDB_G0284053, DDB_G0283013, DDB_G0276255,
top1, DDB_G0273907, DDB_G0274847, DDB_G0276203, DDB_G0283733, DDB_G0273165, ddx24, DDB_G0288551, fam32, DDB_G0290433, DDB_G0285357, DDB_G0277279, DDB_G0275433, DDB_G0284383, DDB_G0268212

Genes annotated directly: is active in, IBA | located in, IEA (40):
DDB_G0267670, DDB_G0294617, helA, rrs1, mrt4, DDB_G0280487, wdr75, pop5, DDB_G0291328, DDB_G0268762, DDB_G0269722, utp13, utp15, adprt1A, DDB_G0275885, adprt1B, nle1, gnl3, DDB_G0267572, utp5, DDB_G0290555, grwd1, DDB_G0284817, nol1, DDB_G0284539,
DDB_G0278331, ddx18, fsjC, esf2, DDB_G0293622, sdad1, DDB_G0290425, DDB_G0271272, nip7, DDB_G0280289, dhx33, ddx55, DDB_G0290031, DDB_G0278751, bysl

Genes annotated directly: located in, IEA (71):
- DDB_G0268098 (hypothetical protein)
- DDB_G0268186 (hypothetical protein)
- DDB_G0269312 (hypothetical protein)
- DDB_G0269832 (hypothetical protein)
- DDB_G0270828 (hypothetical protein)
- DDB_G0271100 (hypothetical protein)
- DDB_G0272502 (hypothetical protein)
- DDB_G0272686 (hypothetical protein)
- DDB_G0273343 (hypothetical protein)
- DDB_G0273777 (hypothetical protein)
- DDB_G0274953 (hypothetical protein)
- DDB_G0276783 (hypothetical protein)
- DDB_G0276815 (hypothetical protein)
- DDB_G0280251 (hypothetical protein)
- DDB_G0280805 (hypothetical protein)
- DDB_G0281925 (DEAD/DEAH box helicase)
- DDB_G0282497 (hypothetical protein)
- DDB_G0285377 (hypothetical protein)
- DDB_G0285875 (BP28, C-terminal domain-containing protein)
- DDB_G0288547 (hypothetical protein)
- DDB_G0289235 (hypothetical protein)
- DDB_G0289415 (hypothetical protein)
- DDB_G0290181 (HAT repeat-containing protein)
- DDB_G0291444 (hypothetical protein)
- DDB_G0292010 (hypothetical protein)
- DDB_G0292692 (hypothetical protein)
- DDB_G0293064 (hypothetical protein)
- DDB_G0293614 (hypothetical protein)
- ddx10 (DEAD/DEAH box helicase)
- ddx31 (DEAD/DEAH box helicase)
- ddx47 (DEAD/DEAH box helicase)
- ddx51 (DEAD/DEAH box helicase)
- ddx52 (DEAD/DEAH box helicase)
- dimt1l (dimethyladenosine transferase)
- dnapkcs (DNA-dependent protein kinase subunit)
- drpp20 (RNase MRP protein subunit)
- dwwA (WW domain-containing protein)
- fcf1 (FCF1 family protein)
- hus1 (checkpoint clamp complex protein)
- mdn1 (type A von Willebrand factor domain-containing protein)
- mpp10 (U3 small nucleolar ribonucleoprotein)
- nat10 (hypothetical protein)
- nhp2l1 (U4/U6 small nuclear ribonucleoprotein)
- nol5a (NOP5 family protein)
- nol9 (NUC156 family protein)
- nola1 (Gar1 family protein)
- nola2 (H/ACA RNP complex subunit 2)
- nola3 (H/ACA RNP complex subunit 3)
- nop14 (U3 small nucleolar ribonucleoprotein)
- pno1 (RNA-binding protein PNO1)
- pop4 (RNase MRP protein subunit)
- rcl1 (RNA 3'-terminal phosphate cyclase family protein)
- repG (flap structure specific endonuclease 1)
- rpa43 (RNA polymerase I subunit)
- rpa49 (hypothetical protein)
- rpb8 (RNA polymerase I core subunit)
- rpb9 (RNA polymerase II core subunit)
- rps13 (40S ribosomal protein S13)
- rps14 (40S ribosomal protein S14)
- rps5 (40S ribosomal protein S5)
- rps6 (40S ribosomal protein S6)
- rps9 (40S ribosomal protein S9)
- sbds (Shwachman-Bodian-Diamond syndrome protein)
- srp19 (signal recognition particle 19 kDa subunit)
- srp68 (signal recognition particle 68 kDa subunit)
- utp11 (U3 small nucleolar ribonucleoprotein)
- utp14 (U3 small nucleolar ribonucleoprotein)
- utp18 (U3 small nucleolar ribonucleoprotein)
- utp6 (U3 small nucleolar ribonucleoprotein)
- wdr3 (U3 small nucleolar ribonucleoprotein)
- wdr46 (BING4 C-terminal domain-containing protein)

Genes annotated directly: part of, ISS (5):
lsm7 lsm4 lsm5 lsm3 lsm8

Genes annotated directly: is active in, IBA | located in, ISS; IEA (7):
ddx56 bxdc2 bxdc1 ddx27 nog1 mak16l bms1l

Genes annotated directly: located in, ISS; IEA (9):
- nol6 (Nrap family protein)
- DDB_G0281839 (BOP1, N-terminal domain-containing protein)
- DDB_G0292960 (hypothetical protein)
- DDB_G0270580 (UPF0558 protein)
- fbl (rRNA 2'-O-methyltransferase)
- pwp2 (WD40 repeat-containing protein)
- nol10 (NUC153 domain-containing protein)
- wdr12 (NLE domain-containing protein)
- rpa2 (RNA polymerase I, second largest subunit)

Genes annotated directly: located in, ISS (4):
- emg1 (hypothetical protein)
- mrd1 (RNA recognition motif-containing protein RRM)
- lsm2 (LSM domain-containing protein)
- pwp1 (WD40 repeat-containing protein)

Further genes annotated to more specific terms (27):
DDB_G0269830, sas10, rpb12, DDB_G0288897, rpb10, wdr36, rpb5, DDB_G0282155, DDB_G0293412, drpp30, drpp21, DDB_G0270496, utp23, rpb6, H3b, DDB_G0279755, rps7, DDB_G0275403, pop1, utp20, rpc19, imp3, rpc2, rpa5, H3a,
rpa1, rpa12
